Organism: Mus musculus
Source: Gene Ontology annotations
Aspect: biological process
Evidence codes: ISO sequence orthology

Genes annotated directly (1):
- Nrg1 (neuregulin 1): involved in, ISO

Further genes annotated to more specific terms (12):
Erbb2, Erbb3, Grb2, Hras, Map2k1, Map2k2, Mapk1, Mapk3, Myoc, Nrg2, Raf1, Sos1

GO term: ERBB3 signaling pathway
The series of molecular signals initiated by binding of a ligand to the tyrosine kinase receptor ERBB3 on the surface of a cell, and ending with the regulation of a downstream cellular process, e.g. transcription. ERBB3 receptors have impaired kinase activity and rely on the kinase activity of the heterodimer partner for activation and signal transmission.
Identifier: GO:0038129
Synonyms: ERBB3 signalling pathway; HER3 signaling pathway; receptor tyrosine-protein kinase erbB-3 signaling pathway
Parent terms: is a ERBB signaling pathway
Child terms with annotated genes: ERBB2-ERBB3 signaling pathway (13)
